GO term: L-histidine transmembrane export from vacuole
Species: Candidozyma auris
Database: Gene Ontology annotations
Description: The directed movement of L-histidine out of the vacuole, across the vacuolar membrane.
Identifier: GO:0089708
Parent terms: is a amino acid transmembrane export from vacuole; is a L-histidine transmembrane transport; is a L-histidine transport; is a basic amino acid transmembrane transport
Aspect: biological process
Evidence codes: IEA electronic annotation

Genes annotated directly (1):
- B9J08_001241: acts upstream of or within, IEA
